carbonyl reductase (NADPH) activity
Sus scrofa, Gene Ontology annotations

Catalysis of the reaction: a secondary alcohol + NADP+ = a ketone + H+ + NADPH.

Identifier: GO:0004090
Parent terms: is a alcohol dehydrogenase (NADP+) activity
Aspect: molecular function
Evidence codes: EXP inferred from experiment; IBA biological aspect of ancestor; IDA direct assay; IEA electronic annotation; ISS sequence or structural similarity

Genes annotated directly (6):
- A0A287BRI4: enables, IBA
- CBR1 (carbonyl reductase 1): enables, IDA PMID:1597188; IEA; ISS; IBA
- CBR2 (carbonyl reductase 2): enables, IBA; IEA
- DCXR (dicarbonyl and L-xylulose reductase): enables, IBA
- DHRS4 (dehydrogenase/reductase 4): enables, EXP PMID:12604222; EXP PMID:19056333; IEA; IBA
- DHRS7 (dehydrogenase/reductase 7): enables, IEA

Genes annotated directly: enables, IEA; IBA (6):
- A0A8W4FJK6
- CBR3 (carbonyl reductase 3)
- LOC100622246 (carbonyl reductase [NADPH] 1)
- LOC110256480 (carbonyl reductase [NADPH] 1-like)
- LOC110256481 (carbonyl reductase [NADPH] 1-like)
- LOC110256483 (carbonyl reductase [NADPH] 1-like)
